octopaminergic VUMa4 neuron
Drosophila melanogaster, Alliance of Genome Resources curated wild-type expression

Octopaminergic neuron of the VUMa cluster that arborizes extensively in the ventrolateral and ventromedial protocerebra (Busch et al., 2009). One branch enters and arborizes in the middle inferior medial protocerebrum, between the fan-shaped body and the pedunculus (Busch et al., 2009). It belongs to the VM I cluster (Masuzzo et al., 2019).

Identifier: FBbt:00110159
Synonyms: OA-VUMa4; octopamine - ventral unpaired median anterior neuron 4; pLB1+/Tdc2+ VM I neuron; ventral unpaired median octopaminergic anterior neuron 4
Parent terms: is a adult mandibular octopaminergic VM neuron; is a octopaminergic VUMa neuron

Genes expressed here (1):
- Tbh (Tyramine beta hydroxylase): (adult stage, in situ reporter) PMID:23284851
